# AZD-1080

Organism: Homo sapiens
Source: Harmonizome dataset DGIdb Drug Targets 2026
Set type: drug
Association: protein-drug associations by data aggregation and curation
Measurement: association by data aggregation

Genes (17):
CAMK2A DYRK3 SGK2 DYRK1B MARK2 STK17A CAMK2G PIM3 MINK1 GSK3A PRKD2 GSK3B CDK7 CLK4 CDK5 CDK1 CDK2

Link: https://dgidb.org/results?searchType=drug&searchTerms=AZD-1080
